CHRAC
Homo sapiens, Harmonizome dataset COMPARTMENTS Text-mining Protein Localization Evidence Scores 2025

An ISWI complex that contains an ATPase subunit of the ISWI family (SNF2H in mammals, Isw2 in S. cerevisiae), an ACF1 homolog, and additional small histone fold subunits (generally two of these, but Xenopus has only one and some additional non-conserved subunits). CHRAC plays roles in the regulation of RNA polymerase II transcription and in DNA replication and repair. (Gene Ontology, GO_0008623)

Link: http://amigo.geneontology.org/amigo/term/GO:0008623
Set type: cellular component
Association: protein-cellular component associations from automated text-mining of biomedical literature
Measurement: association by text-mining

Genes (1000):
CTCF, H3-5, H3-4, H3-7, SMARCA4, SMARCA5, FOXA1, SPI1, BATF, SMARCA1, EZH2, EP300, RUNX1, H2AZ1, HDAC9, SOX2, H2AC19, H2AC20, DNMT1, POU5F1, GATA3, TCF7, MDFIC, DNMT3A, H2BC21,
MYC, CD8A, HDAC1, IRF4, BRD4, CD4, KLF4, BANF1, TBX21, TET2, KDM1A, EOMES, NANOG, GATA2, CTCFL, GATA1, JUN, KAT2B, CHD1, SMARCA2, FOS, TP53, KAT2A, ARID1A, TET1,
PRDM1, CEBPA, IFNG, DNMT3B, ETS1, YY1, HDAC2, BAZ1A, CHIA, BACH2, ASCL1, EBF1, TAL1, FOSL2, IRF8, HDAC3, RUNX3, H4C7, TET3, FOXP3, IKZF1, KDM6A, EHMT2, KDM6B, PAX5,
STAT3, RAD21, CHD4, IL7R, TGFB1, FOXA2, ESR1, MAF, SMARCC1, JUND, NEUROD1, FOSL1, KMT2A, LEF1, MEIS1, BCL6, H1-0, STAT1, PTPRC, STAT5A, GATA4, SATB1, STAT5B, SETDB1, ESRRB,
ATF3, SOX9, SETD2, SRCAP, GAPDH, SUV39H1, DOT1L, TOX, IRF1, MEF2C, IL2, BCL11B, HOXA9, LOC102723407, TFAP2C, GATA6, BCL11A, PBRM1, TEAD4, KLF5, MYB, SMARCC2, PSMA7, NFKB1, TNF,
SMARCB1, SUZ12, FOXO1, SETD1A, IL6, KLRG1, CD19, CEBPB, NFIB, NR3C1, RORC, MYOD1, PAX6, CTLA4, EGR1, PDCD1, OTX2, MECP2, KLF1, KAT5, KLF2, RAG1, ACTL6A, CTNNB1, NCOR1,
GZMB, CD34, WDR5, ARID1B, CD28, FOXP1, HAVCR2, ID2, CD274, LHX2, NR4A1, NEUROG2, POU3F2, CDKN2A, ZSCAN4, BPTF, SPIB, TFAP2A, GFI1, TCF12, SIRT1, RAG2, NFIA, IL4, PIK3CA,
TEAD1, HOMER2, TBP, BRD2, SOX17, CCR7, ATRX, RFX1, E2F1, KMT2C, SMAD3, LAG3, MTOR, KDM5B, PBX1, MEF2A, AKT1, BRCA1, HIF1A, DNAH8, SOX10, CREBBP, KDM4A, TRIM28, TOX2,
IL2RA, SOX4, RELA, BRD9, IKZF2, ARID2, HAND2, FLT3, DNMT3L, BRD7, KIT, HOMER3, HNMT, TBX5, MAFB, RNF2, IL7, SMC3, TIGIT, KMT2D, CREB1, PIK3CG, CD44, CLSTN1, ATM,
STUB1, EGR2, IL1B, RUNX2, ISL1, UHRF1, PIK3CB, SMARCD3, NOTCH1, IL10, TBX3, NFIX, SOX11, NSD2, ONECUT1, ITGAM, FOSB, CXCL1, GRHL2, MLLT3, SMIM44, CHRAC1, LMO2, CDPF1, METTL3,
ID3, KDM4C, PDLIM5, MYCN, CHD8, NEUROD2, HDAC8, RORA, INS, PTEN, EGFR, KDM5A, LOC124905743, ETV1, RBPJ, BAZ1B, ZBTB7B, SIN3A, FCGR3B, SMARCD1, ZBTB16, COMMD3-BMI1, NFIL3, CDX2, KDM4B,
RARA, PDGFRA, BMP4, PAX7, TDG, OLIG2, SELL, PAX3, H2AX, HOXB13, CBX5, GFI1B, ZEB1, NFYA, NR5A2, POTEF, REL, HDAC4, BRD3, SMARCE1, CD69, FTO, STAT6, STAT4, FOXM1,
GABPA, ZEB2, CXCR5, PRDM14, EP400, NFATC2, SIRT6, RCOR1, CCND1, POLE3, JARID2, MYT1L, EED, BHLHE40, NR2F2, IKZF3, DNASE1, PRDM9, SHH, KLF3, PPARG, RBBP4, LCK, PRMT5, ICOS,
NR2F1, IDH1, ARID3A, NR4A2, GZMA, KDM3A, ASCL2, CD27, TCF21, EZH1, TERT, CHD3, IL13, YAP1, CD38, EGF, IL15, TP53BP1, HDAC11, TAF1, KDM5C, MYOG, NFATC1, ZNF501, NKX6-1,
CBX3, ZNF629, ZNF44, ZNF436, SETD7, ZNF763, ETV2, MEIS2, AICDA, ZNF569, KAT6A, QRSL1, NF1, SLAMF6, IRX3, SIRT2, PIWIL1, EPCAM, PAQR7, CSF2, SOX3, ASH2L, ERBB2, TBL1X, CUX2,
HOMER1, ATOH1, PIWIL4, KAT7, BCL2, TEAD2, SALL4, ITGAX, LIF, LMNB1, PARP1, CDK9, BMAL1, SNAI1, ELF5, SOX6, RNF20, IGF2, ZNF143, LDB2, FBF1, LGALS4, BRDT, BCR, RBBP5,
MAFK, TWIST1, HNF4G, EHF, KLF6, ETV4, LGR5, SUPT16H, ETV6, CCL2, BATF3, CXCR4, NKX2-5, POLR2A, ACTL6B, IFNA1, STAT2, CCL5, CXCL10, KDM2B, ELK4, ETV5, CX3CR1, TBXT, SLAMF1,
YTHDC1, POU2F2, SOX5, FOXO3, CDK4, MECOM, MEF2D, NCOR2, CXCR3, SOX8, PHF10, CCRL2, USF1, NIPBL, DPF1, ZBTB7A, RXRA, ZIC1, MATK, SLC2A1, IRF7, SMC1A, SUV39H2, IL5, IFNB1,
TMC6, IRF2, NKX2-1, IL17F, GZMK, MAZ, IL3, FOXG1, CCR6, CHD7, TOP2A, RELB, DUX4, FOXC1, CDK6, IDH2, HDAC6, E2F4, ZFP42, DPPA2, NKX2-2, IL33, FOXD3, SLC25A37, KAT8,
SMAD2, BRAF, ZIC3, KLF9, STAG2, METTL14, ALKBH5, DPF2, EWSR1, SDHC, JAG2, SDHB, HBB, SIX1, LHX1, BAZ2A, SRSF1, FOXP2, SMARCD2, IRF9, RAD51, SMAD4, MKI67, IL23R, COL1A1,
ZNF263, ITGAE, PCNA, PGR, CD3E, DPPA3, SOX1, ZIC2, HELLS, NSD1, ZBTB18, CECR2, TFAP2B, FKBP5, TP63, ENTPD1, SSRP1, TEAD3, JAK2, DLX2, RORB, GREB1, REST, PBX3, CSF1,
NFYB, DPF3, MYF5, CARM1, IL2RB, JDP2, HOXA7, SETD1B, ACTA2, LHX3, LIN28A, PITX1, IL22, DICER1, SOX15, EBF2, NR4A3, CCR2, CXCL8, HNF1A, RFX6, TFCP2L1, SNAI2, ASF1A, CD74,
SRF, PRMT1, TNFAIP3, CD24, CRX, DAXX, PHGDH, PRRX1, E2F6, MEOX1, KMT5B, HMGN1, NPM1, ASXL1, CEBPD, HOPX, SALL1, RFX5, HMGA2, BRCA2, MX1, ERV3-1, SIX2, XRCC6, ETS2,
RSF1, IRX6, IRX1, CEBPE, DPPA4, NFKB2, IRF3, BICRA, CD86, GRHL1, KDM4D, SUPT6H, MAPK3, RBBP7, CSF1R, CBFA2T3, TTC4, CXCL9, CD40, KMT5A, EPAS1, IL1A, FEZF2, FOXA3, TLR4,
MED12, ERVFRD-1, CD244, JAK1, PTF1A, USF2, CCND2, BMERB1, CD101, PHF8, PRKDC, HDAC5, CUX1, THY1, NEUROG3, SOCS3, ERVW-1, ONECUT2, ZFX, EHMT1, POU3F1, CENPA, SATB2, NEUROD6, DLX3,
CBX2, PITX2, MITF, TNFRSF18, PPP1R12C, NKG7, RING1, DLX1, CDKN2B, APOE, ASH1L, ZZZ3, INO80C, CBX1, OLIG1, CDK1, RAD50, WT1, CD3D, CIITA, NKX6-2, KITLG, LYL1, E2F2, SOCS1,
POLI, MYOCD, NOTCH2, POU2F1, AOC3, NCAM1, ABL1, BDNF, FN1, MDM2, FGF13, KDM3B, H1-2, MS4A2, CD80, ID4, MACROH2A1, CCL3, TCF7L1, UTY, PSMD5, HOXC9, GLI1, HOXA10, NR1D1,
BCL2L11, PRDM2, WTAP, PROM1, AXL, CDK7, MXI1, DLL1, CHEK1, CDKN1C, HPRT1, FLT3LG, H2AZ2, IGLL5, IGF1, RFX2, CLOCK, H1-4, NCR1, JMJD1C, HLA-DRA, PECAM1, CXCL12, IL9, LEFTY1,
HIC1, PXDNL, IRF5, GATA5, DPY30, MSX1, NRAS, FOXF1, TBX1, CCR5, MS4A1, CXCR6, JAG1, CHEK2, KAT6B, HEY1, HOXA2, SMARCAD1, SIRT7, KLF14, INSM1, ARID5B, CD160, TBX20, FGF10,
ZNF683, GADD45A, MYH11, FGF8, XRCC5, YTHDF2, IL21R, HOXA5, NOTCH3, DLX5, TNFRSF9, ELF3, NKX3-1, RARG, NEUROG1, CDK2, KDM2A, B2M, PDGFRB, SPO11, ANXA5, CD5, KRT8, RUNX1T1, SETMAR,
WNT5A, FGF4, SRY, LDHA, LHX6, ZBTB33, TBR1, PPARA, HES5, KDM1B, EGR3, KRT14, CBFB, IL33R, CD79A, XBP1, CD40LG, ELF4, AHR, DARS1, FGF5, RFX3, GTF2B, CCL4, KLF10,
RBFOX3, FGFR2, TBX2, RUVBL1, IL12RB2, NPAS4, AIRE, TNFRSF4, DLK1, KRT5, MYBL2, PROX1, HOXA3, DAND5, FOXL1, AFF1, ZBTB32, SERPINA2, BICRAL, AXIN2, SOX13, GTF3C1, ACLY, PPARGC1A, KAT14,
TGFBR2, HOXD13, IRX2, IFNGR1, NCOA1, MTA1, SRC, WDR82, SMYD3, KMT2B, TCF7L2, UTF1, LMBR1, CHD9, HOXB4, NES, BCL7A, NFKBIA, RREB1, ISG15, HSP90AA1, MDC1, MGMT, PSIP1, TCL1A,
PHF19, GAD1, KLF12, CAMKMT, GFER, ALKBH1, IL6R, KLRK1, KMT2E, LMO1, H2BC5, MEF2B, MLLT1, CTBP1, ZNF384, CHAF1A, CD33, RXRG, MPPE1, TFAP4, ATAD2, TSC22D3, SHOX2, CCNA2, ITGA6,
AREG, PRDM16, VSX2, NFE2, H2BC1, CASP3, BCL2L1, RSPO1, CREM, CHML, ATF7, IDO1, FGF7, PAX2, KLF13, IL1R1, MNX1, ZMYND8, TWIST2, NHLH1, SDC1, HHEX, POU3F3, FOXJ3, IFNAR1,
CHAF1B, YTHDF1, LAMP5, TMPRSS2, DLX6, LMNA, EN1, MYD88, ESRRA, RNF8, MLH1, TGIF1, CD8B, SUPT5H, COL1A2, PAX4, BHLHE41, ANP32E, ZFP57, HSP90AB1, SETDB2, HES6, ZMIZ1, H2BC12, FABP4,
IFIT1, H2BC9, NT5E, IL18, WNT3A, RBBP8, GLI3, DUSP6, IL18R1, VIM, ZNF274, ZFPM1, FGFR3, PPP1R9B, RNF40, GATAD2A, TOP1, MYH6, H2BC3, NFKBIZ, HOXB1, POSTN, H2BC11, POU2AF1, RYBP,
ASF1B, GBX2, CISH, CD48, H1-3, HOXB2, CSF3, H2BC15, SP6, TRPS1, S1PR1, CDC6, EMX1, CD36, SCARB1, BTAF1, IFNA2, TAGLN, MORC1, ZKSCAN7, FGFR1, IGLL1, GSK3B, HOXD11, IKZF4,
TBX6, H2BC26, MCL1, HDAC10, ZNF416, THRB, HELT, KLF7, IL4R, TFRC, LOX, KLF17, TRRAP, H2BC17, NCOA2, APP, CDKN1B, NOG, TRDMT1, H2BC13, CXCL2, RARB, H1-5, H2BC12L, SCARB2,
CD2, CCNE1, DPEP2, IFIT3, SOX21, SST, TFF1, TLE4, TLX1, NCOA3, SMAD7, MMP9, FGF9, RPS6KB1, FOXK1, VIRMA, KMT5C, JAK3, YEATS4, FGF18, CCNB1, SIX3, MORF4L1, IGF1R, H2BC18
